# spermatid development

Organism: Homo sapiens
Source: Harmonizome dataset GO Biological Process Annotations 2025
Set type: biological process
Association: gene-biological process associations from curated gene annotations
Measurement: association by literature curation

The process whose specific outcome is the progression of a spermatid over time, from its formation to the mature structure. (Gene Ontology, GO_0007286)

Genes (71):
ACRBP, ACTL7A, ADAD2, ADGB, AGFG1, AGFG2, ARMC3, AXDND1, BBS4, CCDC146, CCDC159, CCDC42, CCDC62, CCDC63, CDYL, CEP57, CFAP53, CIB1, DDX25, DPY19L2, DRC9, EIF4G3, EPC1, FAM9A, FAM9B,
FAM9C, FNDC3A, FXR1, GALNTL5, ING3, IQCN, JAM2, KAT5, KLC3, MEIOC, MKKS, NECTIN2, NME5, OSBP2, PDCL2, PFN4, PIWIL1, PLD6, PRM2, PYGO1, PYGO2, RFX2, RIMBP3, RIMBP3B, RIMBP3C,
RSPH1, RSPH6A, SEPTIN14, SOX30, SPACDR, SPAG17, SPANXB1, SPATA16, SPINK2, STK33, SUN5, SYCP3, TDRD5, TNP1, TSSK1B, TSSK2, TSSK3, TSSK6, TTC21A, YTHDC2, ZMYND15

Link: http://amigo.geneontology.org/amigo/term/GO:0007286
